Congenital coagulation defects
Homo sapiens, Enrichr library PheWeb 2019

Set type: genes mapped to variants associated with a trait
Resource: http://pheweb.sph.umich.edu/

Genes (16):
- FBLN5 (fibulin 5)
- DLC1 (DLC1 Rho GTPase activating protein)
- SLC35B3 (solute carrier family 35 member B3)
- TENM3 (teneurin transmembrane protein 3)
- SLC19A2 (solute carrier family 19 member 2)
- LINC02906 (long independently transcribed non-coding RNA 2906)
- PGGT1B (protein geranylgeranyltransferase type I subunit beta)
- CATSPERB (catsper channel auxiliary subunit beta)
- TINAGL1 (tubulointerstitial nephritis antigen like 1)
- F5 (coagulation factor V)
- HGF (hepatocyte growth factor)
- PID1 (phosphotyrosine interaction domain containing 1)
- CACNA2D1 (calcium voltage-gated channel auxiliary subunit alpha2delta 1)
- NME7 (NME/NM23 family member 7)
- SGCG (sarcoglycan gamma)
- SNX13 (sorting nexin 13)
